Organism: Drosophila melanogaster
Source: FlyEnrichr library GO Biological Process 2018
Set type: genes annotated to a Gene Ontology biological process

Genes (15):
alph, aop, drk, eff, Mcm10, Nf-YB, pros, RasGAP1, sev, sina, sinah, Socs36E, ss, sv, tgo

Set: regulation of R7 cell differentiation (GO:0045676)
